microRNA set: Ezr
Species: Mus musculus
Database: miEAA, miRTarBase mature

microRNAs (4):
mmu-miR-1912-3p, mmu-miR-495-3p, mmu-miR-1192, mmu-miR-669f-3p
